Organism: Mus musculus
Source: MSigDB 2026.2.Mm, Mammalian Phenotype Ontology

Members (284):
Adam11, Adcy1, Adcy3, Add2, Adgrb1, Adnp, Adra1b, Aff2, Aga, Akap5, Amph, Ank2, Ap1s2, Apbb1, Apod, Apoe, App, Arc, Arhgef6, Arhgef9, Arid1b, Arsa, Arsg, Arx, Asic1,
Atp13a2, Atp1a2, Atp1a3, Atp7b, Atp9a, Atxn1, B3gat1, B4galt2, Bace1, Baiap2, Borcs7, Brd7, Btg1, C3, Cacna1b, Calhm2, Camk2a, Camkk2, Capza2, Ccdc88a, Ccl3, Ccr5, Cdk5r1, Chmp2b, Chrd,
Chrna7, Chrnb2, Chst10, Ckb, Ckmt1, Clock, Clstn2, Cpe, Cplx2, Cpt1c, Crbn, Creb1, Crmp1, Ctnnd2, Cybb, Dcdc2a, Dcx, Ddhd2, Dffa, Dgcr8, Dgkh, Disc1, Dlg3, Dlg4, Dlgap2,
Dlgap4, Dnmt1, Drd1, Dstyk, Dyrk1a, Ecrg4, Eid1, Eif4ebp2, Eml1, En2, Epha6, Esr2, Fa2h, Fas, Fgf13, Fgf14, Fmr1, Folh1, Fos, Fosb, Foxb1, Foxn1, Ftsj1, Fxr2, Fyn,
Fzd9, Gabra5, Gabrb3, Git1, Gnb1, Gpr83, Gpr88, Gprasp2, Grid2, Grin1, Grin2a, Gripap1, Grm1, Grm5, Grn, Hcn1, Hdc, Hfe, Hgsnat, Hnrnph2, Hprt1, Hrh3, Hsd11b1, Htr1a, Htr1b,
Htr2c, Idua, Il6, Immt, Iqsec2, Itsn1, Kansl1, Kcnab1, Kcnab2, Kcnip3, Kcnn2, Kcnq2, Kdm5c, Kif17, Kif21b, Kif3b, Kmt2d, L1cam, L2hgdh, Ldlr, Lepr, Lhx5as1, Lhx8, Lpar5, Lrfn2,
Lrp8, Lrpap1, Lrrc4b, Lrrn4, Man2b1, Mapk1, Mapt, Marveld1, Mbd1, Mbp, Mrpl3, Mrps5, Nbea, Ncam1, Ncf1, Ncoa1, Ncs1, Ndn, Ndrg4, Nedd9, Nf1, Nfix, Ngf, Ngfr, Nlgn1,
Nlgn3, Nlrp6, Nos1, Nos3, Npy2r, Nqo2, Nrcam, Nrep, Nrgn, Nrn1, Nsun5, Ntan1, Nxf7, Nxph3, Ophn1, Oprl1, Oprm1, Otc, Pafah1b1, Pde1b, Pdxp, Phf8, Plcb1, Prex1, Prkaa2,
Prkcg, Prkn, Prrt1, Psen1, Pten, Ptger2, Ptma, Ptms, Ptpra, Ptprd, Ptprf, Ptprz1, Rarb, Rasgrf1, Rbfox3, Rgs14, Ric8a, Rnf13, Rora, Rps23rg1, Rtn4r, Ryr3, Scly, Scn1a, Sctr,
Selenop, Septin5, Sez6, Sf3b2, Shank1, Shank2, Shank3, Sipa1l1, Slc12a5, Slc24a2, Slc6a3, Slc6a8, Slc6a9, Slc8a2, Snap25, Sorcs3, Sorl1, Sp4, Spred1, Stim2, Stub1, Supt16, Syngap1, Synpo, Tacr3,
Tafa2, Tafa5, Tardbp, Tcf4, Tet1, Thoc2, Thrb, Timm8a1, Timp3, Tmco1, Tmod2, Trappc9, Trim47, Trim67, Trmt10a, Tsc2, Tspan7, Ube2a, Ube3a, Ubr1, Uqcrc1, Vcp, Vdac1, Vgf, Vps13b,
Wasf1, Wfs1, Wwc1, Ythdf1, Zbtb20, Zdhhc9, Zfp142, Zfp804a, Zic2

Gene set: MP_ABNORMAL_SPATIAL_LEARNING
anomaly in the ability to ascertain or acquire spatial location information in order to improve navigation or other behavior using such location cues
Exact source: MP:0001463
